thyroid gland development
Danio rerio, Gene Ontology annotations

The process whose specific outcome is the progression of the thyroid gland over time, from its formation to the mature structure. The thyroid gland is an endoderm-derived gland that produces thyroid hormone.

Identifier: GO:0030878
Parent terms: is a gland development; part of endocrine system development
Aspect: biological process
Evidence codes: IEA electronic annotation; IGI genetic interaction; IMP mutant phenotype

Genes annotated directly (14):
- duox (dual oxidase): acts upstream of or within, IMP PMID:30700401; IMP PMID:31678421
- duoxa (dual oxidase maturation factor): acts upstream of or within, IMP PMID:31678421
- fgf8a (fibroblast growth factor 8a): acts upstream of or within, IMP PMID:17611226
- gbp1 (guanylate binding protein 1): acts upstream of or within, IMP PMID:34194003
- glis3 (GLIS family zinc finger 3): involved in, IMP PMID:31797737
- hand2 (heart and neural crest derivatives expressed 2): acts upstream of or within, IMP PMID:17611226
- hhex (hematopoietically expressed homeobox): acts upstream of or within, IMP PMID:14568547
- jag1a (jagged canonical Notch ligand 1a): acts upstream of or within, IMP PMID:23008514; IGI with jag1b PMID:26760175 | involved in, IEA
- jag1b (jagged canonical Notch ligand 1b): acts upstream of or within, IMP PMID:23008514; IGI with jag1a PMID:26760175 | involved in, IEA
- jag2a (jagged canonical Notch ligand 2a): involved in, IEA
- kdrl (kinase insert domain receptor like): acts upstream of or within, IMP PMID:16968815
- slc16a2 (solute carrier family 16 member 2): acts upstream of or within, IMP PMID:24693966
- tal1 (T-cell acute lymphocytic leukemia 1): acts upstream of or within, IMP PMID:16968815
- vegfaa (vascular endothelial growth factor Aa): acts upstream of or within, IMP PMID:16968815

Shown not to apply (1):
- fgf3 (fibroblast growth factor 3): acts upstream of or within, IMP PMID:16680726
